Organism: Homo sapiens
Source: Enrichr library PFOCR Pathways 2023
Set type: genes read from a pathway figure of a published paper
Resource: https://pfocr.wikipathways.org/

Genes (9):
- CD2 (CD2 molecule)
- CD28 (CD28 molecule)
- CD40 (CD40 molecule)
- CD80 (CD80 molecule)
- CD86 (CD86 molecule)
- ICAM1 (intercellular adhesion molecule 1)
- IL2 (interleukin 2)
- JAK3 (Janus kinase 3)
- MTOR (mechanistic target of rapamycin kinase)

Gene set: PMC3866688 F5
Study: PMC3866688
